Organism: Pseudomonas aeruginosa PAO1
Source: Gene Ontology annotations
Aspect: biological process
Evidence codes: IEA electronic annotation

Genes annotated directly (1):
- PA0216 (malonate transporter MadM): involved in, IEA

GO term: malonic acid transmembrane transport
The directed movement of malonic acid across a membrane.
Identifier: GO:1901553
Synonyms: malonic acid membrane transport
Parent terms: is a malonic acid transport; is a carboxylic acid transmembrane transport
